Organism: Mus musculus
Source: miEAA, miRPathDB GO Biological process mature

microRNAs (3):
mmu-miR-654-5p mmu-miR-3080-3p mmu-miR-1960

microRNA set: regulation of cellular protein metabolic process
